Organism: Rattus norvegicus
Source: DrugCentral

Targets (40):
- Chrm2 (cholinergic receptor, muscarinic 2): pKi 6.62; gpcr
- Chrm3 (cholinergic receptor, muscarinic 3): pKi 5.13; gpcr
- Adra1b (adrenoceptor alpha 1B): pKi 8.305; gpcr
- Adcy3 (adenylate cyclase 3): pIC50 5.64; enzyme
- Adcy6 (adenylate cyclase 6): pIC50 5.64; enzyme
- Adcy4 (adenylate cyclase 4): pIC50 5.64; enzyme
- Sigmar1 (sigma non-opioid intracellular receptor 1): pKi 9.05; membrane receptor
- Adra2c (adrenoceptor alpha 2C): pKi 5.57; gpcr
- Oprk1 (opioid receptor, kappa 1): pKi 5.92; gpcr
- Adcy8 (adenylate cyclase 8): pIC50 5.64; enzyme
- Chrm4 (cholinergic receptor, muscarinic 4): pKi 5.13; gpcr
- Oprd1 (opioid receptor, delta 1): pKi 5.92; gpcr
- Pgrmc1 (progesterone receptor membrane component 1): pKi 7.444; membrane receptor
- Htr1d (5-hydroxytryptamine receptor 1D): pIC50 4.7; gpcr
- Ap2s1 (adaptor related protein complex 2 subunit sigma 1): pKi 7.62; unclassified
- Adra1a (adrenoceptor alpha 1A): pKd 7.76; gpcr
- Htr1b (5-hydroxytryptamine receptor 1B): pIC50 4.7; gpcr
- Htr2b (5-hydroxytryptamine receptor 2B): pKi 8.38; gpcr
- Oprm1 (opioid receptor, mu 1): pKi 5.92; gpcr
- Hrh1 (histamine receptor H 1): pKi 6.42; gpcr
- Htr2c (5-hydroxytryptamine receptor 2C): pKi 8.38; gpcr
- Adcy5 (adenylate cyclase 5): pIC50 5.64; enzyme
- Drd5 (dopamine receptor D5): pKi 8.7; gpcr
- Htr7 (5-hydroxytryptamine receptor 7): pKi 6.58; gpcr
- Chrm5 (cholinergic receptor, muscarinic 5): pKi 5.13; gpcr
- Htr1a (5-hydroxytryptamine receptor 1A): pKi 6.4; gpcr
- Htr1f (5-hydroxytryptamine receptor 1F): pIC50 4.7; gpcr
- Adra2a (adrenoceptor alpha 2A): pKi 5.57; gpcr
- Chrm1 (cholinergic receptor, muscarinic 1): pKi 5.74; gpcr
- Slc6a2 (solute carrier family 6 member 2): pKi 5.26; transporter
- Adcy2 (adenylate cyclase 2): pIC50 5.64; enzyme
- Tmem97 (transmembrane protein 97): pKi 7.36; unclassified
- Adcy1 (adenylate cyclase 1): pIC50 5.64; enzyme
- Adra2b (adrenoceptor alpha 2B): pKi 5.57; gpcr
- Htr2a (5-hydroxytryptamine receptor 2A): pKi 7.35; gpcr
- Drd2 (dopamine receptor D2): pKi 9.7; gpcr
- Slc18a3 (solute carrier family 18 member A3): pKi 6.41; transporter
- Drd4 (dopamine receptor D4): pKi 8.7; gpcr
- Drd1 (dopamine receptor D1): pKi 7.7; gpcr
- Drd3 (dopamine receptor D3): pKi 8.52; gpcr

Compound: haloperidol
